GO term: molecular condensate scaffold activity
Species: Nakaseomyces glabratus CBS 138
Database: Gene Ontology annotations
Description: Binding and bringing together two or more macromolecules in contact, permitting those molecules to organize as a molecular condensate.
Identifier: GO:0140693
Synonyms: phase separation nucleation activity; phase separation nucleator activity
Parent terms: is a protein-macromolecule adaptor activity
Aspect: molecular function
Evidence codes: IEA electronic annotation

Genes annotated directly (1):
- CAGL0M03333g: enables, IEA
